# CXCR6+ T cell, Aorta

Organism: Mus musculus
Source: CellMarker 2.0
Tissue: Aorta
Condition: normal

Marker genes (4):
- Cd3g (CD3 antigen, gamma polypeptide): single-cell sequencing (PMID 29545365)
- Cxcr6 (C-X-C motif chemokine receptor 6): single-cell sequencing (PMID 29545365)
- Icos (inducible T cell co-stimulator): single-cell sequencing (PMID 29545365)
- Il7r (interleukin 7 receptor): single-cell sequencing (PMID 29545365)

Cell Ontology: CL:0000084
Papers: Single-Cell RNA-Seq Reveals the Transcriptional Landscape and Heterogeneity of Aortic Macrophages in Murine Atherosclerosis. Circulation research 2018 (PMID 29545365)
